MDM2/MDM4 family protein binding
Bos taurus, Gene Ontology annotations

Binding to a member of the MDM2/MDM4 protein family, comprising negative regulators of p53.

Identifier: GO:0097371
Parent terms: is a protein binding
Aspect: molecular function
Evidence codes: IEA electronic annotation

Genes annotated directly: enables, IEA (7):
CDK5RAP3, MARCHF7, PSME3, RFWD3, RPL37, RPS15, TP63
